Cell type: Natural killer T(NKT) cell, Aorta
Species: Mus musculus
Database: CellMarker 2.0
Papers: Single-cell analysis of salt-induced hypertensive mouse aortae reveals cellular heterogeneity and state changes. Experimental & molecular medicine 2021 (PMID 34862465)
Tissue: Aorta
Condition: normal

Marker genes (1):
- Klrb1c (killer cell lectin-like receptor subfamily B member 1C): experiment (PMID 34862465)
